CREST syndrome
Homo sapiens, Enrichr library Rare Diseases AutoRIF Gene Lists

Set type: genes associated with a disease
Resource: https://amp.pharm.mssm.edu/geneshot/

Genes (133):
ACR ALK ANG BAD BCR BDNF BMP4 C2 C3 C5 CD34 CD4 CD44 CDC45 CDKN2A CENPA CENPB CHD7 CRKL CRP CSF3R CXCL12 CXCR4 DCT DLX2
DR1 DYRK1A EDN1 EDN3 EDNRB EVC EYA1 EZH2 FAS FBN1 FGF10 FGF8 FGFR2 FOXC1 FOXD3 GAL GBX2 GDNF GLI1 GLI3 HAND1 HAND2 HEY1 HIRA HLA-A
HOXA1 HOXB1 HP IDE INA ITCH JAG1 KIT LBP LOX MAL MECP2 MEN1 MID1 MITF MPO MSX1 MSX2 MTOR MYC NF1 NF2 NKX2-5 NOTCH1 NOTCH2
OFD1 PAH PAX3 PAX7 PHOX2B PIP PITX2 POLE POLR1C POLR1D POMC PRKAR1A PTH PTPN11 RET RHO ROR2 RPE RUNX2 SDHB SDHC SDHD SEMA3A SHF SHH
SIX1 SMO SNAI1 SNAI2 SOX10 SOX2 SOX9 SQSTM1 SRC SRY SSB TBX1 TBX3 TCOF1 TF TFAP2A TFAP2B TFAP2C TG TGFB1 TGFBR2 TP53 TSC1 TSC2 TWIST1
TYR TYRP1 UFD1 VEGFA VHL VIP WNT1 ZEB2
